# caspase binding

Organism: Rattus norvegicus
Source: Gene Ontology annotations
Aspect: molecular function
Evidence codes: IBA biological aspect of ancestor; IEA electronic annotation; IPI physical interaction; ISO sequence orthology; ISS sequence or structural similarity

Binding to a caspase family protein.

Genes annotated directly (5):
- Bcl2l10 (Bcl2-like 10): enables, ISO
- Ctsg (cathepsin G): enables, ISS; ISO
- Fadd (Fas associated via death domain): enables, IBA; IEA; ISO
- Nol3 (nucleolar protein 3): enables, IPI with Casp8 PMID:12191471; IPI with Casp2 PMID:16639714; IBA; ISO
- Sirt1 (sirtuin 1): enables, ISO

Genes annotated directly: enables, IEA; ISO (4):
Bfar Ripk2 Nlrc4 Riok3

Identifier: GO:0089720
Parent terms: is a protease binding
